Organism: Rattus norvegicus
Source: Rat Genome Database disease ontology annotations
Further genes annotated only to more specific terms: 821
Evidence codes: ISO sequence orthology

Genes annotated directly (21):
- Acsm3 (acyl-CoA synthetase medium-chain family member 3): ISO PMID:14567496
- Adcy3 (adenylate cyclase 3): ISO from ClinVar PMID:25741868
- Amd1 (adenosylmethionine decarboxylase 1): ISO PMID:22496743
- Cftr (CF transmembrane conductance regulator): ISO from ClinVar PMID:12955726
- Ddx3x (DEAD-box helicase 3, X-linked): ISO from ClinVar PMID:25741868
- Fas (Fas cell surface death receptor): ISO from ClinVar PMID:18948840
- Foxp1 (forkhead box P1): ISO from ClinVar PMID:25741868
- Gck (glucokinase): ISO from ClinVar PMID:25741868
- Gnas (GNAS complex locus): ISO from ClinVar PMID:23884777
- Kcnq4 (potassium voltage-gated channel subfamily Q member 4): ISO from ClinVar PMID:23717403
- Lepr (leptin receptor): ISO from CTD PMID:23038009
- Mapk8ip3 (mitogen-activated protein kinase 8 interacting protein 3): ISO from ClinVar PMID:25741868
- Mthfr (methylenetetrahydrofolate reductase): ISO from ClinVar PMID:28492532
- Myt1l (myelin transcription factor 1-like): ISO from ClinVar PMID:25741868
- Phip (PHIP subunit of CUL4-Ring ligase complex): ISO from ClinVar PMID:25741868
- Prpf8 (pre-mRNA processing factor 8): ISO from ClinVar PMID:25741868
- Pten (phosphatase and tensin homolog): ISO from ClinVar PMID:23161105
- Scn2a (sodium voltage-gated channel alpha subunit 2): ISO from ClinVar PMID:25741868
- Scn8a (sodium voltage-gated channel alpha subunit 8): ISO from ClinVar PMID:25741868
- Setd5 (SET domain containing 5): ISO from ClinVar PMID:25741868
- Vps13b (vacuolar protein sorting 13 homolog B): ISO from ClinVar PMID:25741868

Genes annotated directly: ISO from ClinVar (4):
Intu Scaper Ctcf Cic

Disease: Overweight
A status with BODY WEIGHT that is above certain standard of acceptable or desirable weight. In the scale of BODY MASS INDEX, overweight is defined as having a BMI of 25.0-29.9 kg/m2. Overweight may or may not be due to increases in body fat (ADIPOSE TISSUE), hence overweight does not equal 'over fat'.
Identifier: DOID:9002569
Parent terms: is a Body Weight
Child terms with annotated genes: obesity (838)
